# CD8+ T cell, Kidney, Renal Cell Carcinoma

Organism: Homo sapiens
Source: CellMarker 2.0
Tissue: Kidney
Condition: Renal Cell Carcinoma

Marker genes (6):
- CD3D (CD3 delta subunit of T-cell receptor complex): experiment (PMID 30093597)
- TRBC2 (T cell receptor beta constant 2): experiment (PMID 30093597)
- CCL5 (C-C motif chemokine ligand 5): experiment (PMID 30093597)
- TRAC (T cell receptor alpha constant): experiment (PMID 30093597)
- GZMK (granzyme K): experiment (PMID 30093597)
- CD8A (CD8 subunit alpha): experiment (PMID 30093597)

Cell Ontology: CL:0000625
Papers: Single-cell transcriptomes from human kidneys reveal the cellular identity of renal tumors. Science (New York, N.Y.) 2018 (PMID 30093597)
